Organism: Homo sapiens
Source: TISSUES (Jensen lab), knowledge channel; confidence from 1 to 5 (part 2 of 3)
Aspect: BrendaTissueOBO

Genes annotated directly: confidence 4, UniProtKB-RC, continued:
GPR183, GPR21, GPR25, GPR26, GPR27, GPR3, GPR34, GPR35, GPR37, GPR37L1, GPR39, GPR4, GPR50, GPR6, GPR61, GPR62, GPR63, GPR65, GPR68, GPR75, GPR83, GPR84, GPR85, GPR88, GPRASP1,
GPRASP3, GPRC5B, GPRIN1, GPSM1, GPSM2, GPT, GPT2, GPX2, GPX4, GPX7, GPX8, GRAMD1A, GRAMD1B, GRAMD2A, GRAMD2B, GRAMD4, GRAP, GRB10, GRB2, GRB7, GREB1, GREB1L, GREM2, GRHL1, GRIA1,
GRIA2, GRIA3, GRIA4, GRID1, GRID2, GRID2IP, GRIK1, GRIK2, GRIK3, GRIK4, GRIK5, GRIN1, GRIN2A, GRIN2B, GRIN2C, GRIN2D, GRIN3A, GRIP1, GRIPAP1, GRK1, GRK2, GRK3, GRK4, GRM2, GRM3,
GRM4, GRM5, GRM7, GRM8, GRN, GRPEL1, GRPEL2, GRPR, GRTP1, GRWD1, GSAP, GSDME, GSG1, GSG1L, GSK3A, GSKIP, GSN, GSPT2, GSS, GSTA1, GSTA4, GSTK1, GSTM2, GSTM3, GSTM5,
GSTO2, GSTP1, GSTT2, GSTT2B, GSX2, GTF2A1L, GTF2B, GTF2H1, GTF2H2, GTF2H3, GTF2IRD2, GTF2IRD2B, GTF3A, GTF3C1, GTF3C2, GTF3C3, GTF3C4, GTF3C5, GTF3C6, GTPBP1, GTPBP10, GTPBP3, GTPBP8, GTSE1, GTSF1L,
GUCA1A, GUCY1A1, GUCY1B1, GUF1, GZF1, H0Y2Z6_HUMAN, H0YGG7_HUMAN, H0YN99_HUMAN, H1-0, H1-3, H1-8, H2AC25, H2AZ1, H2AZ2, H2BC11, H2BC14, H2BC18, H2BC9, H3BMM0_HUMAN, H3BPX4_HUMAN, H3BQ75_HUMAN, H3C1, H3C10, H3C11, H3C12,
H3C2, H3C3, H3C4, H3C6, H3C7, H3C8, H4C1, H4C11, H4C12, H4C13, H4C14, H4C15, H4C16, H4C2, H4C3, H4C4, H4C5, H4C6, H4C8, H4C9, HAAO, HACD2, HACD4, HACE1, HACL2,
HADHA, HADHB, HAGH, HAGHL, HAND1, HAP1, HAPLN2, HARS1, HARS2, HAS1, HAS2, HAS3, HAT1, HAUS2, HAUS3, HAUS4, HAUS5, HAUS6, HAUS7, HAUS8, HAX1, HBA1, HBA2, HBG1, HBG2,
HBP1, HBS1L, HCCS, HCFC1, HCFC1R1, HCFC2, HCK, HCN1, HCN2, HCN3, HCN4, HCRTR1, HDAC10, HDAC4, HDAC5, HDAC6, HDAC7, HDAC9, HDDC2, HDGF, HDHD2, HDX, HEATR5B, HEATR9, HEBP1,
HECTD1, HECTD2, HECTD3, HECTD4, HECW1, HECW2, HEG1, HELLS, HELZ2, HEMGN, HENMT1, HEPACAM, HEPH, HEPN1, HERC3, HERC4, HERC5, HERC6, HERPUD1, HEXA, HEY1, HGF, HGS, HHAT, HHATL,
HHIP, HHIPL1, HIBCH, HIC2, HID1, HIF1AN, HIF3A, HIGD1A, HIGD2B, HIKESHI, HILPDA, HIP1R, HIPK1, HIPK2, HIRA, HIVEP2, HIVEP3, HK1, HLA-B, HLA-DRB1, HLCS, HLF, HLX, HM13, HMBOX1,
HMCES, HMG20B, HMGB1, HMGB2, HMGCL, HMGCLL1, HMGCR, HMGCS2, HMGN1, HMGN3, HMGN4, HMGN5, HMGXB3, HNMT, HNRNPA0, HNRNPA1L2, HNRNPA2B1, HNRNPA3, HNRNPC, HNRNPDL, HNRNPH1, HNRNPH2, HNRNPH3, HNRNPK, HNRNPL,
HNRNPLL, HNRNPM, HNRNPR, HNRNPUL1, HOGA1, HOMER1, HOMER2, HOMER3, HOMEZ, HOOK3, HOPX, HOXA10, HOXD1, HOXD10, HOXD3, HOXD8, HOXD9, HP, HP1BP3, HPCA, HPCAL1, HPCAL4, HPF1, HPGDS, HPRT1,
HPS4, HPS5, HPX, HR, HRAS, HRH2, HRH3, HS1BP3, HS2ST1, HS3ST1, HS3ST2, HS3ST3A1, HS3ST4, HS3ST5, HS6ST1, HS6ST2, HS6ST3, HSBP1, HSD11B1, HSD11B1L, HSD17B1, HSD17B10, HSD17B12, HSD17B3, HSD17B4,
HSD3B2, HSDL1, HSDL2, HSF2, HSP90AA1, HSP90AB1, HSPA12A, HSPA12B, HSPA13, HSPA2, HSPA4, HSPA5, HSPA8, HSPA9, HSPB1, HSPB8, HSPB9, HSPBAP1, HSPBP1, HSPD1, HSPE1, HTATSF1, HTR1A, HTR1E, HTR1F,
HTR2A, HTR2B, HTR2C, HTR3A, HTR3B, HTR4, HTR5A, HTR6, HTR7, HTRA2, HTRA3, HTT, HUWE1, HVCN1, HYAL2, HYAL4, HYCC1, HYCC2, HYDIN, HYI, HYKK, HYLS1, HYOU1, I3L0E3_HUMAN, I3L0M8_HUMAN,
IAH1, IARS2, IBTK, ICA1, ICAM2, ICAM5, ICE1, ICE2, ICMT, ICOSLG, ID2, ID3, IDH1, IDH2, IDH3A, IDH3G, IER2, IER3IP1, IFFO1, IFI16, IFI44, IFI44L, IFI6, IFIT5, IFITM1,
IFITM10, IFITM3, IFNA1, IFNA13, IFNA4, IFNA5, IFNA7, IFNAR1, IFNGR1, IFRD1, IFRD2, IFT122, IFT140, IFT172, IFT22, IFT27, IFT38, IFT46, IFT54, IFT56, IFT70B, IFT80, IGDCC4, IGF1, IGF1R,
IGF2, IGFBP2, IGFBP3, IGFBP5, IGFBP6, IGFBP7, IGHMBP2, IGSF1, IGSF11, IGSF3, IGSF9, IGSF9B, IKZF4, IL10RB, IL11RA, IL12B, IL12RB2, IL13RA1, IL13RA2, IL15, IL15RA, IL16, IL17D, IL18RAP, IL1R1,
IL1RAP, IL1RAPL1, IL1RAPL2, IL20RA, IL20RB, IL32, IL33, IL34, IL3RA, IL4I1, ILDR1, ILF3, ILK, IMMP1L, IMMP2L, IMMT, IMP4, IMPA1, IMPACT, IMPDH1, INA, INF2, ING1, ING2, ING4,
ING5, INHA, INHBB, INHBC, INO80, INO80C, INO80Cp, INO80D, INPP4A, INPP4B, INPP5A, INPP5E, INPP5F, INPP5J, INPP5K, INPPL1, INSIG2, INSL3, INSL5, INSM2, INSR, INTS1, INTS11, INTS12, INTS2,
INTS3, INTS4, INTS5, INTS6, INTS7, INTS8, INTS9, INTU, IP6K1, IP6K2, IP6K3, IPCEF1, IPMK, IPO13, IPO4, IPO9, IPPK, IQCE, IQCN, IQSEC1, IQSEC2, IQSEC3, IRAG1, IRAG2, IRAK1BP1,
IRAK4, IREB2, IRF2BP1, IRF2BPL, IRF8, IRGC, IRGQ, IRX1, IRX2-DT, IRX6, ISCA1, ISCA2, ISCU, ISG20, ISG20L2, ISLR2, ISOC1, ISOC2, ISY1, ISY1-RAB43, ISYNA1, ITCH, ITGA1, ITGA3, ITGA6,
ITGA7, ITGB4, ITGB5, ITGB8, ITGBL1, ITIH5, ITLN2, ITM2A, ITM2B, ITM2C, ITPA, ITPK1, ITPKA, ITPKB, ITPR1, ITPRID2, ITPRIP, ITSN1, ITSN2, IVD, IVNS1ABP, IWS1, IZUMO1, IZUMO4, J3KTN4_HUMAN,
J3QL51_HUMAN, JADE1, JAG1, JAG2, JAK1, JAK2, JAK3, JAKMIP1, JAKMIP2, JAKMIP3, JAM2, JAM3, JAML, JAZF1, JCAD, JKAMP, JMJD1C, JMJD6, JMJD7, JMY, JPH3, JPH4, JPT1, JPT2, JTB,
KALRN, KANK4, KANSL1, KANSL1L, KANSL3, KARS1, KASH5, KAT2A, KAT6B, KAT7, KAT8, KATNA1, KATNAL1, KATNBL1, KATNIP, KAZN, KBTBD8, KCNA1, KCNA2, KCNA3, KCNA4, KCNA6, KCNAB1, KCNAB2, KCNAB3,
KCNB1, KCNB2, KCNC2, KCNC4, KCND1, KCND2, KCND3, KCNE4, KCNE5, KCNF1, KCNG1, KCNG3, KCNG4, KCNH1, KCNH2, KCNH3, KCNH4, KCNH5, KCNH6, KCNH7, KCNH8, KCNIP1, KCNIP2, KCNIP3, KCNIP4,
KCNJ1, KCNJ10, KCNJ13, KCNJ2, KCNJ3, KCNJ4, KCNJ5, KCNJ6, KCNJ8, KCNK1, KCNK10, KCNK12, KCNK13, KCNK15, KCNK18, KCNK2, KCNK4, KCNK5, KCNK6, KCNK7, KCNK9, KCNMA1, KCNMB1, KCNMB3, KCNMB4,
KCNN2, KCNQ2, KCNQ3, KCNQ5, KCNS1, KCNS2, KCNT1, KCNV1, KCNV2, KCTD1, KCTD10, KCTD13, KCTD14, KCTD15, KCTD16, KCTD17, KCTD18, KCTD20, KCTD21, KCTD3, KCTD4, KCTD7, KCTD8, KDELR2, KDM1A,
KDM1B, KDM2A, KDM2B, KDM3A, KDM3B, KDM4A, KDM4B, KDM4C, KDM4D, KDM6A, KDM6B, KDM8, KDSR, KEAP1, KEL, KHDC1, KHDC4, KHDRBS2, KHDRBS3, KHNYN, KHSRP, KIAA0319, KIAA0319L, KIAA0513, KIAA0586,
KIAA0753, KIAA1191, KIAA1549, KIAA1549L, KIAA1586, KIAA2013, KIDINS220, KIF13A, KIF13B, KIF15, KIF16B, KIF17, KIF19, KIF1A, KIF1B, KIF1C, KIF20A, KIF21A, KIF21B, KIF22, KIF24, KIF26A, KIF26B, KIF2A, KIF2B,
KIF3A, KIF3B, KIF5A, KIF6, KIFAP3, KIFBP, KIFC2, KIFC3, KIRREL2, KIRREL3, KISS1R, KIT, KITLG, KL, KLC1, KLC3, KLC4, KLF10, KLF12, KLF17, KLF3, KLF4, KLF5, KLF6, KLF7,
KLF8, KLHDC1, KLHDC2, KLHDC8B, KLHL1, KLHL13, KLHL14, KLHL15, KLHL2, KLHL20, KLHL21, KLHL22, KLHL25, KLHL3, KLHL4, KLHL42, KLHL5, KLHL7, KLHL8, KLHL9, KLK11, KLK15, KLK3, KLK6, KLK7,
KLK8, KMT2A, KMT2C, KNCN, KNDC1, KNG1, KNL1, KPNA3, KPNA4, KPNB1, KRABD1, KRABD4, KRAS, KREMEN2, KRIT1, KRT13, KRT14, KRT17, KRT222, KRT4, KRT5, KRT6A, KRT72, KRT83, KRTAP22-1,
KRTAP3-3, KRTAP5-2, KRTAP5-9, KRTCAP2, KSR1, KTN1, KY, KYAT1, L1CAM, L3MBTL1, L3MBTL2, L3MBTL3, LACTB, LACTB2, LALBA, LAMA5, LAMC2, LAMP1, LAMP5, LAMTOR3, LAMTOR4, LANCL1, LANCL3, LAPTM4B, LARGE1,
LARGE2, LARP1, LARP1B, LARP4B, LARP6, LARP7, LARS1, LASP1, LAYN, LBH, LBR, LCAT, LCE3D, LCMT1, LCMT2, LCN1, LCN15, LCOR, LCORL, LCP1, LDAF1, LDAH, LDB1, LDB2, LDHAL6A,
LDHB, LDHC, LDLR, LDLRAD2, LDLRAD3, LDLRAD4, LDLRAP1, LDOC1, LEF1, LEMD2, LEPR, LEPROTL1, LETM1, LETMD1, LGALS1, LGALS14, LGALS3, LGALS7, LGALS7B, LGALS8, LGALSL, LGI1, LGI2, LGI3, LGI4,
LGR4, LHB, LHFPL1, LHFPL2, LHFPL3, LHFPL5, LHFPL6, LHPP, LHX1, LHX2, LHX6, LIG4, LILRB4, LIMA1, LIMCH1, LIMD1, LIMD2, LIMS1, LIMS2, LIMS3, LIMS4, LIN52, LIN54, LIN7A, LIN7B,
LINC00862, LINC03122, LINGO1, LINGO2, LITAF, LIX1, LLGL1, LLGL2, LLPH, LMAN1, LMAN2, LMAN2L, LMBR1, LMBR1L, LMBRD1, LMCD1, LMNA, LMNB1, LMNTD1, LMNTD2, LMO2, LMO3, LMO4, LMO7, LMOD1,
LMOD3, LMTK1, LMTK2, LMTK3, LNPEP, LNPK, LNX1, LOC440335, LONP1, LONP2, LONRF1, LONRF2, LOXHD1, LOXL1, LPAR1, LPAR4, LPAR5, LPAR6, LPCAT1, LPCAT4, LPIN1, LPL, LRATD2, LRCH3, LRFN1,
LRFN2, LRFN4, LRFN5, LRG1, LRGUK, LRIG2, LRIT3, LRP10, LRP11, LRP12, LRP2BP, LRP3, LRP4, LRP6, LRPAP1, LRPPRC, LRRC15, LRRC24, LRRC26, LRRC37A3, LRRC3B, LRRC41, LRRC47, LRRC49, LRRC4B,
LRRC4C, LRRC55, LRRC57, LRRC59, LRRC7, LRRC70, LRRC8A, LRRC8B, LRRCC1, LRRD1, LRRK2, LRRN1, LRRN2, LRRN3, LRRN4, LRRTM1, LRRTM2, LRRTM3, LRSAM1, LRTM1, LRTM2, LRTOMT, LRWD1, LSM1, LSM11,
LSM14A, LSM4, LSM5, LSR, LSS, LTAP1, LTBP1, LTC4S, LTN1, LUC7L2, LUC7L3, LURAP1, LUZP2, LXN, LY6D, LY6E, LY6H, LY6K, LYN, LYPD1, LYPD5, LYPD6, LYPD6B, LYPLA1, LYRM7,
LYSET, LZTR1, LZTS1, LZTS2, MAB21L1, MAB21L2, MACF1, MACIR, MACO1, MACROD1, MAD1L1, MAD2L1, MAD2L1BP, MAD2L2, MADCAM1, MAF1, MAFB, MAG, MAGEE1, MAGEH1, MAGEL2, MAGI1, MAGI2, MAGI3, MAGOHB,
MAGT1, MAK16, MAL, MALSU1, MAML2, MAML3, MAMLD1, MAMSTR, MAN1A2, MAN1B1, MAN1C1, MAN2A2, MAN2B2, MAN2C1, MANEAL, MAOA, MAP10, MAP1A, MAP1B, MAP1LC3A, MAP1LC3B, MAP1LC3B2, MAP1S, MAP2, MAP2K3,
MAP2K4, MAP2K5, MAP2K7, MAP3K10, MAP3K11, MAP3K13, MAP3K19, MAP3K2, MAP3K3, MAP3K4, MAP3K5, MAP3K6, MAP3K7CL, MAP3K8, MAP4, MAP4K4, MAP6, MAP7, MAP7D1, MAP7D2, MAP7D3, MAP9, MAPDA, MAPK10, MAPK11,
MAPK13, MAPK15, MAPK7, MAPK8, MAPK8IP1, MAPK8IP2, MAPK8IP3, MAPK9, MAPKAP1, MAPKAPK5, MAPKBP1, MAPRE1, MAPRE2, MAPRE3, MAPT, MARCHF1, MARCHF2, MARCHF3, MARCHF4, MARCHF6, MARCHF9, MARCKS, MARCKSL1, MARF1, MARK4,
MARS1, MARS2, MARVELD1, MARVELD2, MASP1, MAST1, MAST3, MAST4, MAT2B, MATK, MATN2, MATR3, MAU2, MAVS, MAX, MB21D2, MBD3, MBD4, MBD5, MBD6, MBLAC1, MBLAC2, MBNL1, MBNL2, MBOAT1,
MBOAT2, MBP, MC4R, MCAM, MCAT, MCC, MCEMP1, MCF2, MCF2L, MCF2L2, MCFD2, MCHR1, MCHR2, MCL1, MCM2, MCM3AP, MCM6, MCM7, MCM8, MCM9, MCOLN1, MCTP1, MCTP2, MCTS1, MDFI,
MDGA1, MDGA2, MDH1, MDH1B, MDK, MDM4, MDN1, MDP1, ME3, MEAF6, MEAK7, MECR, MED12, MED12L, MED13, MED13L, MED15, MED19, MED21, MED22, MED23, MED29, MED4, MED9, MEF2A,
MEF2B, MEF2C, MEGF10, MEGF11, MEGF6, MEGF8, MEGF9, MEIOB, MEIS2, MEIS3, MEMO1, MEPCE, MET, METAP1D, METAP2, METTL1, METTL13, METTL14, METTL15, METTL16, METTL18, METTL21A, METTL22, METTL24, METTL2A,
METTL4, METTL5, METTL6, MEX3B, MEX3D, MFAP1, MFAP3L, MFAP4, MFN1, MFN2, MFRP, MFSD1, MFSD11, MFSD12, MFSD6, MFSD8, MGA, MGAT2, MGAT3, MGAT4B, MGAT5B, MGLL, MGP, MGRN1, MGST1,
MGST3, MIA3, MIB1, MIB2, MICAL1, MICAL2, MICAL3, MICALL1, MICALL2, MICOS13, MICU1, MICU2, MICU3, MID1, MID2, MIDEAS, MIEF1, MIEN1, MIER2, MIF, MIGA1, MIGA2, MINAR1, MINDY1, MINDY2,
MINDY3, MINK1, MINPP1, MIOS, MIPOL1, MIR9-1HG, MIS18A, MIS18BP1, MISO1, MISP, MITD1, MITF, MIXL1, MKKS, MKLN1, MKNK2, MKRN1, MKRN2, MKX, MLANA, MLC1, MLF1, MLF2, MLH1, MLH3,
MLIP, MLL4_HUMAN, MLLT11, MLLT3, MLN, MLX, MLXIP, MMAA, MMACHC, MMADHC, MMD, MMD2, MME, MMGT1, MMP15, MMP16, MMP2, MMP24, MMRN1, MMS19, MN1, MND1, MNMIP1, MNT, MOAP1,
MOB1B, MOB2, MOB3B, MOB4, MOBP, MOG, MOGS, MOK, MON1A, MON1B, MON2, MORC2, MORF4L1, MOSPD1, MOSPD2, MOV10, MOV10L1, MOXD1, MPC2, MPDZ, MPEG1, MPHOSPH10, MPHOSPH6, MPHOSPH8, MPI,
MPP1, MPP2, MPP3, MPP4, MPP7, MPPE1, MPPED1, MPPED2, MPST, MPV17L2, MPZ, MRAP, MRAP2, MRAS, MRC2, MRE11, MRFAP1, MRFAP1L1, MRGPRF, MRGPRX2, MRGPRX3, MRI1, MRM3, MRO, MROH7,
MRPL10, MRPL11, MRPL13, MRPL15, MRPL18, MRPL27, MRPL30, MRPL33, MRPL36, MRPL42, MRPL43, MRPL45, MRPL46, MRPL50, MRPL52, MRPL55, MRPL57, MRPS10, MRPS12, MRPS17, MRPS18C, MRPS2, MRPS21, MRPS22, MRPS25,
MRPS28, MRPS6, MRRF, MRTFA, MRTFB, MS4A15, MS4A5, MS4A8, MSANTD4, MSH6, MSI1, MSL2, MSL3, MSMO1, MSRA, MSRB2, MSS51, MST1L, MSTO1, MT1F, MT1H, MT2A, MT3, MTA1, MTA2,
MTA3, MTAP, MTCH1, MTCH2, MTCL1, MTCL2, MTDH, MTERF1, MTERF2, MTFMT, MTFP1, MTFR1L, MTG2, MTHFD1, MTHFD2, MTHFR, MTHFS, MTHFSD, MTMR1, MTMR14, MTMR2, MTMR3, MTMR4, MTMR7, MTMR9,
MTNR1A, MTOR, MTPAP, MTRES1, MTREX, MTRF1, MTRFR, MTRNR2L2, MTSS1, MTURN, MTUS1, MTUS2, MUC20, MUL1, MUM1, MUS81, MUSTN1, MVB12B, MX2, MXD1, MXI1, MXRA5, MXRA8, MYADM, MYADML2,
MYBBP1A, MYBL2, MYBPC1, MYCL, MYCN, MYCT1, MYEF2, MYH10, MYH11, MYH14, MYH15, MYH2, MYH7B, MYH9, MYL12B, MYL6, MYL6B, MYLIP, MYLK, MYNN, MYO10, MYO15A, MYO15B, MYO16, MYO18A,
MYO19, MYO1D, MYO1H, MYO3A, MYO5A, MYO5B, MYO5C, MYO6, MYO9A, MYOC, MYOF, MYOM3, MYORG, MYRF, MYRFL, MYRIP, MYSM1, MYT1, MYT1L, MYZAP, MZT2B, N4BP1, N4BP2, N4BP3, NAA15,
NAA20, NAA35, NAA38, NAA60, NAB1, NACA, NACA2, NACAD, NADK, NADK2, NADSYN1, NAE1, NAF1, NAGK, NAIP, NALCN, NALF1, NANP, NAP1L1, NAP1L2, NAP1L3, NAP1L4, NAP1L5, NAP1L6P, NAPA,
NAPB, NAPEPLD, NAPG, NARS1, NARS2, NAT10, NAT16, NAT9, NAV1, NAV2, NAV3, NAXD, NAXE, NBAS, NBEA, NBEAL1, NBEAL2, NBN, NBPF11, NBPF12, NBPF3, NBPF4, NCALD, NCAM1, NCAM2,
NCAPD3, NCAPH2, NCBP1, NCBP2, NCBP3, NCDN, NCEH1, NCKAP1, NCKIPSD, NCLN, NCMAP, NCOA3, NCOA5, NCOA6, NCOA7, NCOR1, NCOR2, NCR3LG1, NCS1, NDC1, NDC80, NDEL1, NDFIP1, NDFIP2, NDNF,
NDOR1, NDP, NDRG1, NDRG2, NDRG4, NDST2, NDST3, NDST4, NDUFA13, NDUFA8, NDUFAF2, NDUFAF4, NDUFAF5, NDUFAF6, NDUFB1, NDUFB11, NDUFB4, NDUFB5, NDUFB6, NDUFB7, NDUFB8, NDUFB9, NDUFC1, NDUFS1, NDUFS3,
NDUFS7, NDUFV1, NDUFV3, NEBL, NECAB1, NECAB2, NECAB3, NECAP1, NECTIN1, NECTIN2, NECTIN3, NEDD4, NEDD4L, NEDD9, NEFH, NEFM, NEGR1, NEIL2, NEK1, NEK4, NEK6, NEK8, NEK9, NELFA, NELFB,
NELL1, NELL2, NEMF, NEMP1, NENF, NEO1, NETO1, NETO2, NEU3, NEURL1, NEURL2, NEURL4, NEUROD1, NEUROD2, NEUROD4, NEUROD6, NEUROG1, NEUROG2, NEXMIF, NFASC, NFAT5, NFATC1, NFATC2IP, NFIA, NFIB,
NFIC, NFIX, NFKB1, NFKBIA, NFKBIE, NFKBIZ, NFRKB, NFU1, NFXL1, NFYC, NGB, NGDN, NGEF, NGF, NGFR, NGLY1, NGRN, NHERF1, NHERF2, NHLH1, NHLH2, NID1, NIF3L1, NIFK, NIM1K,
NIN, NINJ2, NINL, NIPA1, NIPAL3, NIPBL, NIPSNAP3A, NISCH, NIT1, NKAIN1, NKAIN2, NKAIN4, NKD1, NKIRAS1, NKIRAS2, NKPD1, NKRF, NKX2-2, NKX2-8, NKX6-2, NKX6-3, NLE1, NLGN1, NLGN2, NLGN3,
NLGN4X, NLGN4Y, NLK, NLN, NLRC4, NLRC5, NLRP1, NLRP3, NLRX1, NMB, NME1, NME5, NME6, NME7, NME8, NME9, NMNAT2, NMNAT3, NMRK1, NMS, NMT1, NMU, NMUR1, NNAT, NOC2L,
NOC4L, NODAL, NOG, NOL10, NOL11, NOL3, NOL4, NOL4L, NOL6, NOL9, NOP14, NOP56, NOP58, NOP9, NOS1, NOS1AP, NOS3, NOSIP, NOTCH1, NOTCH2NLA, NOTO, NOVA1, NOVA2, NOXA1, NPAS1,
NPAS3, NPAS4, NPAT, NPC1, NPC2, NPDC1, NPEPL1, NPEPPS, NPFFR1, NPFFR2, NPHP3, NPHP4, NPIPB3, NPL, NPLOC4, NPM1, NPM2, NPNT, NPPC, NPR2, NPSR1, NPTN, NPTX1, NPTX2, NPVF,
NPY, NPY1R, NPY2R, NPY5R, NQO1, NQO2, NR1D1, NR1D2, NR1H2, NR1H3, NR2E1, NR2F2, NR4A1, NR4A2, NR4A3, NRAS, NRBF2, NRBP1, NRBP2, NRCAM, NREP, NRG1, NRG2, NRG3, NRGN,
NRIP2, NRN1, NRP2, NRSN1, NRSN2, NRXN1, NRXN2, NRXN3, NSD2, NSD3, NSF, NSFL1C, NSMAF, NSMCE3, NSMF, NSRP1, NSUN3, NSUN4, NSUN7, NT5C, NT5C2, NT5C3A, NT5DC1, NT5DC2, NT5DC4,
NT5M, NTAQ1, NTF3, NTMT1, NTN1, NTN4, NTNG1, NTPCR, NTRK1, NTRK2, NTRK3, NTS, NTSR1, NTSR2, NUAK1, NUBP2, NUCKS1, NUDC, NUDCD1, NUDT12, NUDT16, NUDT18, NUDT21, NUDT3, NUDT4,
NUDT9, NUFIP2, NUMB, NUP153, NUP155, NUP210, NUP214, NUP54, NUP58, NUP62, NUP93, NUPR1, NUTF2, NVL, NWD1, NXF1, NXF2, NXF2B, NXF3, NXF5, NXN, NXNL2, NXPE3, NXPH1, NXPH3,
NXPH4, NYAP1, NYAP2, NYNRIN, NYX, OAF, OAS1, OAS3, OASL, OAT, OAZ1, OBI1, OBSCN, OBSL1, OCIAD1, OCLM, OCLN, OCRL, ODAD2, ODF2L, ODR4, OGA, OGDHL, OGFOD1, OGFOD2,
OGG1, OGN, OGT, OLA1, OLAH, OLFM1, OLFM2, OLFM3, OLFM4, OLFML2B, OLIG1, OLIG2, OLR1, OMA1, OMD, OMG, OPA1, OPA3, OPALIN, OPCML, OPHN1, OPN4, OPRD1, OPRK1, OPRL1,
OPRM1, OPTN, OR10A5, OR10AD1, OR10J1, OR12D2, OR13A1, OR13J1, OR2A7, OR2C1, OR2G3, OR2L13, OR2L2, OR2S2, OR2W3, OR51B5, OR52B2, OR5C1, OR6A2, OR7A5, OR8B8, ORAI2, ORC3, ORC4, ORM1,
ORM2, ORMDL1, ORMDL2, ORMDL3, OS9, OSBP2, OSBPL2, OSBPL3, OSBPL5, OSBPL6, OSBPL7, OSBPL8, OSCP1, OSGEP, OSGEPL1, OSR1, OSTC, OTC, OTOF, OTOR, OTOS, OTUD3, OTUD4, OTUD5, OTUD6B,
OTUD7A, OTUD7B, OTX1, OTX2, OXCT1, OXNAD1, P14, P2RX2, P2RX3, P2RX4, P2RX5, P2RX6, P2RX7, P2RY1, P2RY11, P2RY12, P2RY13, P2RY6, P3H4, P4HA1, P4HA2, P4HB, P4HTM, PA2G4, PAAF1,
PABPC1L2A, PABPC5, PABPN1, PACC1, PACS1, PACS2, PACSIN1, PACSIN2, PADI2, PADI3, PADI4, PAFAH1B1, PAFAH1B2, PAFAH2, PAG1, PAIP2, PAIP2B, PAK1, PAK3, PAK4, PAK5, PAK6, PALD1, PALLD, PALM,
PALM2AKAP2, PALS1, PAM, PAN2, PANK1, PANK2, PANK4, PANX2, PAOX, PAPLN, PAPOLA, PAPOLG, PAPSS1, PAQR4, PAQR6, PAQR8, PARD3B, PARD6A, PARG, PARK7, PARM1, PARN, PARP1, PARP11, PARP14,
PARP16, PARP2, PARP3, PARP6, PARP9, PARS2, PARVA, PARVB, PARVG, PASK, PATE1, PAX5, PAX6, PAXBP1, PAXIP1, PAXX, PBK, PBX1, PCBP1, PCBP2, PCBP3, PCBP4, PCCB, PCDH1, PCDH10,
PCDH11X, PCDH11Y, PCDH15, PCDH17, PCDH18, PCDH19, PCDH20, PCDH8, PCDH9, PCDHA1, PCDHA10, PCDHA11, PCDHA12, PCDHA13, PCDHA2, PCDHA3, PCDHA4, PCDHA5, PCDHA6, PCDHA7, PCDHA8, PCDHA9, PCDHAC1, PCDHAC2, PCDHB1,
PCDHB10, PCDHB11, PCDHB12, PCDHB15, PCDHB16, PCDHB3, PCDHB6, PCDHB7, PCDHGA1, PCDHGA10, PCDHGA11, PCDHGA12, PCDHGA2, PCDHGA3, PCDHGA4, PCDHGA5, PCDHGA6, PCDHGA7, PCDHGA8, PCDHGA9, PCDHGB1, PCDHGB2, PCDHGB3, PCDHGB4, PCDHGB6,
PCDHGB7, PCDHGC3, PCDHGC4, PCDHGC5, PCF11, PCGF5, PCID2, PCLAF, PCLO, PCM1, PCMT1, PCMTD2, PCNP, PCNT, PCNX1, PCNX2, PCNX4, PCOLCE, PCP4, PCSK1N, PCSK2, PCSK6, PCSK9, PCYOX1, PCYT1A,
PCYT1B, PDC, PDCD11, PDCD1LG2, PDCD2, PDCD4, PDCD5, PDCD6, PDCD6IP, PDCL, PDE10A, PDE1A, PDE1B, PDE2A, PDE4A, PDE4B, PDE4C, PDE4D, PDE4DIP, PDE5A, PDE6B, PDE6H, PDE7B, PDE8A, PDE8B,
PDE9A, PDGFB, PDGFC, PDGFRA, PDGFRB, PDGFRL, PDHA1, PDHB, PDHX, PDIA2, PDIA3, PDIA6, PDIK1L, PDILT, PDK2, PDLIM2, PDLIM4, PDLIM7, PDP1, PDP2, PDPK1, PDPN, PDPR, PDRG1, PDSS1,
PDXDC1, PDXP, PDYN, PDZD11, PDZD2, PDZD4, PDZD7, PDZRN3, PDZRN4, PEA15, PEBP1, PEG10, PEG3, PELI3, PELO, PELP1, PEMT, PENK, PEPD, PER1, PER2, PEX1, PEX10, PEX12, PEX14,
PEX19, PEX26, PEX5L, PEX7, PFAS, PFDN5, PFKFB2, PFKFB3, PFKM, PFKP, PFN1, PFN2, PGA3, PGA4, PGA5, PGAM1, PGAP3, PGAP4, PGBD1, PGBD5, PGK1, PGK2, PGLS, PGM1, PGM2L1,
PGPEP1, PGRMC1, PGS1, PHACTR1, PHACTR2, PHACTR3, PHACTR4, PHB1, PHC2, PHC3, PHETA1, PHEX, PHF13, PHF14, PHF2, PHF20, PHF20L1, PHF21A, PHF21B, PHF23, PHF24, PHF3, PHF6, PHF8, PHGDH,
PHIP, PHKA1, PHKA2, PHKG2, PHLDA1, PHLDA3, PHLDB1, PHLPP1, PHLPP2, PHOSPHO1, PHOSPHO2, PHOX2A, PHOX2B, PHPT1, PHRF1, PHTF2, PHYH, PHYHD1, PHYHIP, PHYHIPL, PHYKPL, PI15, PI16, PI3, PI4K2A,
PI4K2B, PI4KA, PI4KB, PIANP, PIAS1, PIAS2, PIAS4, PICALM, PID1, PIDD1, PIEZO2, PIF1, PIGA, PIGG, PIGH, PIGK, PIGM, PIGP, PIGT, PIGU, PIGW, PIGX, PIH1D1, PIK3AP1, PIK3IP1,
PIK3R1, PIK3R2, PIK3R3, PIKFYVE, PIN4, PIP4K2A, PIP4K2B, PIP4P1, PIP4P2, PIP5K1A, PIP5K1B, PIP5K1C, PIP5KL1, PIRT, PISD, PITHD1, PITPNA, PITPNB, PITPNC1, PITPNM1, PITPNM2, PITPNM3, PITRM1, PITX2, PIWIL4,
PJA1, PJA2, PKD1L2, PKD2L1, PKIB, PKM, PKMYT1, PKN1, PKNOX2, PKP2, PKP4, PLA1A, PLA2G15, PLA2G3, PLA2G4B, PLA2G4C, PLA2G4D, PLA2G5, PLA2G6, PLA2R1, PLAA, PLAAT3, PLAG1, PLAGL1, PLAT,
PLB1, PLCB1, PLCB4, PLCD1, PLCD3, PLCD4, PLCE1, PLCG1, PLCH1, PLCH2, PLCL1, PLCL2, PLD1, PLD2, PLD3, PLD5, PLD6, PLEKHA3, PLEKHA4, PLEKHA5, PLEKHA7, PLEKHA8, PLEKHB1, PLEKHB2, PLEKHF1,
PLEKHG1, PLEKHG3, PLEKHG4, PLEKHG4B, PLEKHG5, PLEKHH1, PLEKHH2, PLEKHH3, PLEKHM1, PLEKHM2, PLEKHM3, PLIN1, PLIN4, PLK3, PLK5, PLLP, PLP1, PLPBP, PLPP1, PLPP3, PLPP4, PLPP7, PLPPR3, PLS3, PLSCR3,
PLSCR4, PLTP, PLVAP, PLXDC1, PLXNA2, PLXNA3, PLXNA4, PLXNB1, PLXNB2, PLXNB3, PLXNC1, PLXND1, PM20D2, PMCH, PMF1, PML, PMM1, PMP2, PMP22, PMS2, PNCK, PNISR, PNKD, PNLDC1, PNMA1,
PNMA2, PNMA3, PNMA5, PNMT, PNN, PNOC, PNPLA2, PNPLA3, PNPLA4, PNPLA5, PNPLA6, PNPLA7, PNPLA8, PNPO, POC5, PODN, PODXL2, POFUT1, POFUT2, POFUT3, POGK, POGLUT1, POGZ, POLD2, POLDIP3,
POLG, POLG2, POLI, POLK, POLM, POLN, POLR1C, POLR1D, POLR2A, POLR2B, POLR2C, POLR2G, POLR2I, POLR2J, POLR2L, POLR2M, POLR3E, POLR3F, POLR3G, POLR3H, POLR3K, POM121, POMC, POMGNT1, POMGNT2,
POMT1, POMT2, PON1, PON2, POP1, POP4, POPDC3, PORCN, POU1F1, POU2F3, POU3F2, POU3F3, POU3F4, POU6F1, PPA1, PPA2, PPAN, PPARA, PPARD, PPARGC1A, PPCS, PPEF1, PPFIA1, PPFIA2, PPFIA3,
PPFIA4, PPFIBP1, PPHLN1, PPIA, PPIB, PPID, PPIE, PPIH, PPIL1, PPIL2, PPIL3, PPIL4, PPIP5K1, PPIP5K2, PPL, PPM1B, PPM1D, PPM1E, PPM1F, PPM1H, PPM1J, PPM1K, PPM1L, PPM1N, PPME1,
PPP1CA, PPP1CB, PPP1R12A, PPP1R12B, PPP1R13B, PPP1R15A, PPP1R16B, PPP1R17, PPP1R1A, PPP1R1B, PPP1R21, PPP1R26, PPP1R27, PPP1R37, PPP1R3C, PPP1R3D, PPP1R3F, PPP1R7, PPP1R9A, PPP2R1A, PPP2R1B, PPP2R2A, PPP2R2B, PPP2R2C, PPP2R2D,
PPP2R3A, PPP2R3B, PPP2R3C, PPP2R5A, PPP2R5B, PPP2R5C, PPP2R5D, PPP2R5E, PPP3CA, PPP3R1, PPP4R1, PPP4R2, PPP4R3A, PPP4R3B, PPP4R4, PPP5C, PPP6C, PPP6R1, PPP6R2, PPP6R3, PPRC1, PPT1, PPT2, PPTC7, PQBP1,
PRAF2, PRAME, PRB4, PRCC, PRCD, PRCP, PRDM10, PRDM11, PRDM16, PRDM2, PRDM5, PRDM8, PRDX1, PRDX2, PRDX3, PRDX4, PRDX5, PRDX6, PREB, PRECSIT, PRELID1, PRELID2, PRELID3A, PREPL, PREX1,
PREX2, PRICKLE1, PRICKLE4, PRIP1_HUMAN, PRKAA1, PRKAB1, PRKACA, PRKACB, PRKACG, PRKAG2, PRKAR1B, PRKAR2A, PRKAR2B, PRKCB, PRKCD, PRKCG, PRKCH, PRKCQ, PRKCZ, PRKDC, PRKN, PRKRA, PRKRIP1, PRKX, PRLH,
PRM2, PRMT1, PRMT2, PRMT3, PRMT6, PRMT7, PRMT8, PRMT9, PRND, PRNP, PRODH, PROKR2, PROM2, PRORP, PROX1, PRP4K, PRPF18, PRPF38A, PRPF40A, PRPF40B, PRPH, PRPH2, PRPS1, PRPSAP1, PRPSAP2,
PRR12, PRR13, PRR16, PRR5L, PRRC1, PRRC2B, PRRC2C, PRRG1, PRRG3, PRRT2, PRRT3, PRSS1, PRSS12, PRSS22, PRSS3, PRSS33, PRSS35, PRSS55, PRSS58, PRTFDC1, PRUNE1, PRUNE2, PRX, PRXL2B, PSAP,
PSAPL1, PSD, PSD2, PSD3, PSD4, PSEN1, PSEN2, PSENEN, PSMA1, PSMA2, PSMA4, PSMA6, PSMA7, PSMB1, PSMB2, PSMB3, PSMB4, PSMB5, PSMB6, PSMC1, PSMC2, PSMC3, PSMC5, PSMC6, PSMD10,
PSMD12, PSMD13, PSMD14, PSMD4, PSMD6, PSMD9, PSME3, PSME4, PSRC1, PSTK, PSTPIP1, PTAFR, PTCD1, PTCH1, PTCHD1, PTCHD4, PTDSS1, PTDSS2, PTER, PTGDR, PTGDS, PTGER4, PTGES2, PTGES3, PTGES3L-AARSD1,
PTGFRN, PTGIS, PTGR1, PTGR2, PTGS1, PTH1R, PTH2, PTH2R, PTHLH, PTK2, PTK2B, PTMA, PTN, PTOV1, PTP4A1, PTP4A2, PTPDC1, PTPN11, PTPN12, PTPN13, PTPN18, PTPN2, PTPN23, PTPN3, PTPN4,
PTPN5, PTPN7, PTPRA, PTPRE, PTPRF, PTPRG, PTPRK, PTPRN, PTPRN2, PTPRO, PTPRR, PTPRS, PTPRT, PTPRU, PTPRZ1, PTS, PTX3, PUDP, PUF60, PUM1, PUM2, PUS10, PUS7, PUS7L, PVALB,
PWP2, PWWP3B, PXDC1, PXMP4, PXN, PYCR1, PYCR3, PYDC1, PYGB, PYGL, PYGO1, PYGO2, PYROXD1, PYY, Q02387_HUMAN, Q2LD45_HUMAN, QARS, QCR10_HUMAN, QDPR, QKI, QPCT, QPCTL, QPRT, QRFPR, QRSL1

Term: nervous system
The nervous system is essentially a biological information highway, and is responsible for controlling all the biological processes and movement in the body, and can also receive information and interpret it via electrical signals which are used in this nervous system. It consists of the Central Nervous System (CNS), essentially the processing area and the Peripheral Nervous System which detects and sends electrical impulses that are used in the nervous system.
Identifier: BTO:0001484
Parent terms: part of whole body
Child terms with annotated genes: central nervous system (8459); ganglion (882); nerve (33); neuron (28); peripheral nervous system (188); autonomic nervous system (1)
